PD128873
Homo sapiens, Probes & Drugs

Targets (5):
- CCNA2 (cyclin A2): biochemical pActivity 7.68
- CDK2 (cyclin dependent kinase 2): biochemical pActivity 7.68
- KCNH2 (potassium voltage-gated channel subfamily H member 2): biochemical pActivity 4.84
- MAPK1 (mitogen-activated protein kinase 1): biochemical pActivity 8.68
- MAPK3 (mitogen-activated protein kinase 3): biochemical pActivity 8.57
